poly(U)-specific exoribonuclease activity, producing 3' uridine cyclic phosphate ends
Bos taurus, Gene Ontology annotations

Catalysis of the reaction: a 3'-end uridylyl-uridine-RNA = a 3'-end 2',3'-cyclophospho-uridine-RNA + uridine.

Identifier: GO:1990838
Parent terms: is a 3'-5'-RNA exonuclease activity
Aspect: molecular function
Evidence codes: IBA biological aspect of ancestor; IEA electronic annotation; ISS sequence or structural similarity

Genes annotated directly (1):
- USB1 (U6 snRNA biogenesis phosphodiesterase 1): enables, ISS; IBA; IEA
